# GOBP_NITROGEN_CYCLE_METABOLIC_PROCESS

Organism: Homo sapiens
Source: MSigDB 2026.2.Hs, GO biological process

nitrogen cycle metabolic process

Members (14):
ASL, SLC25A2, FH, AGMAT, ASS1, SIRT5, CYP2C9, CPS1, OTC, SLC25A15, NR1H4, ARG1, NAGS, ARG2

Exact source: GO:0071941
